Organism: Homo sapiens
Source: Harmonizome dataset PhosphoSitePlus Substrates of Kinases
Set type: kinase
Association: substrate-kinase associations from low-throughput or high-throughput phosphoproteomics data
Measurement: association by data aggregation

Genes (2):
STK39 WNK1

Gene list: WNK2
WNK lysine deficient protein kinase 2. The protein encoded by this gene is a cytoplasmic serine-threonine kinase that belongs to the protein kinase superfamily. The protein plays an important role in the regulation of electrolyte homeostasis, cell signaling survival, and proliferation. Alternative splicing results in multiple transcript variants. [provided by RefSeq, Sep 2013] (NCBI Entrez Gene Database, 65268)
Link: http://www.ncbi.nlm.nih.gov/gene/65268
